Capappp
Caenorhabditis elegans, Alliance of Genome Resources curated wild-type expression

Embryonic cell of pedigree Capappp.

Identifier: WBbt:0006333
Parent terms: is a body wall muscle cell from C lineage; is a embryonic cell; is a VML muscle

Genes expressed here (2):
- hlh-1 (Myoblast determination protein 1 homolog): (Nematoda Life Stage, RNA in situ) PMID:7607073; (Nematoda Life Stage, immunohistochemistry) PMID:2175254
- pha-1 (F-box domain-containing protein;FTH domain-containing protein): (Nematoda Life Stage, in situ reporter) PMID:7607088
